Organism: Danio rerio
Source: Alliance of Genome Resources disease annotations
Evidence codes: IEA electronic annotation

Associated genes (7):
- cxcl8b.3 (C-X-C motif chemokine ligand 8b, tandem duplicate 3): marker via orthology, IEA based on CXCL8 (Hsa)
- hbl2 (hexose-binding lectin 2): implicated via orthology, IEA based on MBL2 (Hsa)
- hbl4 (hexose-binding lectin 4): implicated via orthology, IEA based on MBL2 (Hsa)
- cxcl8a (C-X-C motif chemokine ligand 8a): marker via orthology, IEA based on CXCL8 (Hsa)
- hbl1 (hexose-binding lectin 1): implicated via orthology, IEA based on MBL2 (Hsa)
- cxcl8b.1 (C-X-C motif chemokine ligand 8b, tandem duplicate 1): marker via orthology, IEA based on CXCL8 (Hsa)
- mbl2 (mannose binding lectin 2): implicated via orthology, IEA based on MBL2 (Hsa)

Disease: vulvovaginal candidiasis
A candidiasis that involves fungal infection of the vaginal mucous membranes in women caused by Candida albicans. The symptoms include intense vulval pruritus, burning, erythema and dyspareunia associated with a creamy white, curd-like discharge.
Identifier: DOID:2272
Synonyms: candidal cervix; candidal vulvovaginitis; candidiasis of vulva and vagina; monilial vaginitis; monilial vulvovaginitis; vulvovaginal candidiases
Parent terms: is a candidiasis; is a vulvovaginitis
